# Mdp, Bone

Organism: Mus musculus
Source: singleCellBase
Tissue: Bone

Markers, PMID 32494068 (5):
Cd34, Csf1r, Fcgr3, Kit, Ly6c2

Papers: Mouse models of neutropenia reveal progenitor-stage-specific defects
